GAB1
Homo sapiens, Harmonizome dataset Pathway Commons Protein-Protein Interactions

GRB2-associated binding protein 1. The protein encoded by this gene is a member of the IRS1-like multisubstrate docking protein family. It is an important mediator of branching tubulogenesis and plays a central role in cellular growth response, transformation and apoptosis. Two transcript variants encoding different isoforms have been found for this gene. [provided by RefSeq, Aug 2008] (NCBI Entrez Gene Database, 2549)

Link: http://www.ncbi.nlm.nih.gov/gene/2549
Set type: interacting protein
Association: protein-protein associations from low-throughput or high-throughput protein-protein interaction data
Measurement: association by data aggregation

Genes (381):
ABI1, ABI2, ABRAXAS2, ACTR2, ACTR3, ADAP1, AGER, AKT1, AKT2, AKT3, APC, ARAP1, ARAP3, ARF6, ARHGAP12, ARHGAP20, ARHGAP32, ARHGEF4, ARPC1B, ARPC2, ARPC3, ARPC4, ARPC5, ASAP1, ASAP2,
AXL, B2M, BABAM2, BAG3, BAIAP2, BCAR3, BCR, BDNF, BLK, BLNK, BRK1, BTC, BTK, C1QBP, CAD, CBL, CBLB, CD19, CD247, CD28, CD2AP, CD3G, CD80, CD86, CDC37,
CDC42, CEP43, CLPX, CNOT1, CNTRL, CPSF6, CRK, CRKL, CSK, CSRP1, CTNNA1, CTNNB1, CTTN, CUX1, CYFIP2, CYTH1, CYTH2, CYTH3, DARS1, DIAPH1, DNM1, DNM2, DNM3, DOCK4, DOCK5,
DOK1, DYNC1H1, EFNA1, EGF, EGFR, ELMO2, EPHA2, EPO, EPOR, EPS15L1, EPS8, ERBB2, ERBB3, ERBB4, EREG, ERRFI1, ESR1, FAU, FCGR1A, FCGR2A, FCGR3A, FES, FGD6, FGF1, FGF10,
FGF16, FGF17, FGF18, FGF19, FGF2, FGF20, FGF22, FGF23, FGF3, FGF4, FGF5, FGF6, FGF7, FGF8, FGF9, FGFR1, FGFR1OP2, FGFR2, FGFR3, FGFR4, FRS2, FUS, FYB1, FYN, GAB2,
GAREM1, GAREM2, GIT1, GNB1, GNB2, GNB3, GNB4, GNB5, GNG10, GNG11, GNG12, GNG13, GNG2, GNG3, GNG4, GNG5, GNG7, GNG8, GNGT1, GNGT2, GRAP2, GRB2, GSN, HACD3, HBEGF,
HCK, HGF, HGS, HLA-E, HNF4A, HRAS, HSH2D, HSP90AA1, HSPG2, HUNK, IGF2BP1, IGHG1, IGHG2, IGHG3, IGHG4, IGKC, IGKV1-5, IGKV4-1, IGLC1, IGLC2, IGLC3, IGLC6, IL2, IL2RA, IL2RB,
IL2RG, IL6, IL6R, IL6ST, INPP5D, INPPL1, INSR, IRS1, IRS2, IRS4, ITK, JAK1, JAK2, JAK3, KDR, KHDRBS1, KIRREL1, KIT, KITLG, KL, KLB, KLRC2, KLRD1, KLRK1, KRAS,
KRT33A, KRT36, LAT, LAT2, LCK, LCP2, LMO4, LPAR1, LPAR2, LPAR3, LRRFIP1, LRRK1, LYN, MAP2K1, MAP3K3, MAP4K3, MAP4K5, MAPK1, MAPK3, MAPK4, MAPK8, MARK2, MET, MRAS, MST1R,
MTOR, MYCBP, MYO18A, NCK1, NCK2, NCKAP1, NCKIPSD, NGF, NHERF1, NHERF2, NISCH, NRAS, NRG1, NRG2, NRG3, NRG4, NTF3, NTF4, NTRK1, NTRK2, NTRK3, ODR4, PAG1, PARD3, PDGFA,
PDGFB, PDGFRA, PDGFRB, PDPK1, PELP1, PIK3AP1, PIK3C2B, PIK3CA, PIK3CB, PIK3CD, PIK3CG, PIK3R1, PIK3R2, PIK3R3, PIK3R5, PIK3R6, PIP5K1A, PIP5K1B, PIP5K1C, PLCG1, PLCG2, PPM1B, PPP1CA, PPP1CC, PPP5C,
PRKCA, PRKCB, PRKCD, PRKCE, PRKCG, PRKCH, PRKCI, PRKCQ, PRKCZ, PRKD1, PRKD2, PRKD3, PRKG1, PSTPIP2, PTEN, PTK6, PTPN11, PTPN12, PTPN18, PTPN2, PTPN9, PTPRA, PTPRB, PTPRC, PTPRG,
PTPRJ, PTPRO, PXN, RAC1, RADIL, RAP1A, RAP1B, RAPGEF1, RASA1, RBBP6, RET, RHOA, ROCK1, RRAS, RRAS2, SGK1, SH2D1B, SH2D2A, SH2D3A, SH2D5, SH3PXD2A, SH3PXD2B, SHC1, SHC3, SIRPA,
SKAP2, SLA, SLA2, SLAIN2, SLC25A13, SLC25A5, SLC25A6, SNX18, SOCS3, SOCS6, SOS1, SOS2, SPINDOC, SRC, STAMBP, STAP1, SUPT6H, SYK, SYNJ1, TAB1, TEC, TFG, TNS1, TNS3, TNS4,
TRAT1, TREM2, TRIM24, TSG101, TTYH2, TXK, TYROBP, UBASH3B, UBR4, VAV1, VAV2, VAV3, VEGFA, WASF1, WASF2, WASF3, WASL, WDR44, WDR6, WDR77, WIPF1, WIPF2, WIPF3, YES1, YWHAB,
YWHAE, YWHAG, YWHAH, YWHAQ, YWHAZ, ZMYM2
